GO term: positive regulation of mRNA splicing, via spliceosome
Species: Bos taurus
Database: Gene Ontology annotations
Description: Any process that activates or increases the rate or extent of mRNA splicing via a spliceosomal mechanism.
Identifier: GO:0048026
Synonyms: positive regulation of nuclear mRNA splicing, via spliceosome; up regulation of nuclear mRNA splicing, via spliceosome; up-regulation of nuclear mRNA splicing, via spliceosome; upregulation of nuclear mRNA splicing, via spliceosome
Parent terms: is a positive regulation of RNA splicing; is a regulation of mRNA splicing, via spliceosome; is a positive regulation of mRNA processing
Regulates: positively regulates mRNA splicing, via spliceosome
Aspect: biological process
Evidence codes: IBA biological aspect of ancestor; IEA electronic annotation; ISS sequence or structural similarity

Genes annotated directly (5):
- CELF3 (CUGBP Elav-like family member 3): involved in, IEA; ISS
- DAZAP1 (DAZ associated protein 1): involved in, IBA
- RBMXL2 (RBMX like 2): involved in, ISS
- SNW1 (SNW domain containing 1): involved in, ISS; IEA
- TRA2B (transformer 2 beta homolog): involved in, ISS

Genes annotated directly: involved in, IEA (4):
- NCBP1 (nuclear cap binding protein subunit 1)
- NUP98 (nucleoporin 98 and 96 precursor)
- THRAP3 (thyroid hormone receptor associated protein 3)
- RPS6KB1 (ribosomal protein S6 kinase B1)
